Organism: Rattus norvegicus
Source: Rat Genome Database disease ontology annotations
Evidence codes: ISO sequence orthology

Genes annotated directly (3):
- Mak (male germ cell-associated kinase): ISO from ClinVar PMID:25741868
- C1s (complement C1s): ISO from CTD PMID:3184114
- Serping1 (serpin family G member 1): ISO from OMIM; ISO from ClinVar PMID:10719305; ISO from CTD PMID:15806011

Disease: hereditary angioedema 1
A hereditrary angioedema characterized by episodic local subcutaneous edema and submucosal edema involving the upper respiratory and gastrointestinal tracts and that has material basis in heterozygous mutation in the C1 inhibitor gene (C1NH, SERPING1) on chromosome 11q.12.1.
Identifier: DOID:0080939
Synonyms: deficiency of C1 esterase inhibitor; HAE1; hereditary angioedema, autosomal recessive; hereditary angioedema type 1; hereditary angioedema type I; HEREDITARY ANGIOEDEMA WITH C1INH DEFICIENCY
Parent terms: is a autosomal recessive disease; is a C1 inhibitor deficiency; is a hereditary angioedema
